# transmembrane transporter binding

Organism: Escherichia coli K-12
Source: Gene Ontology annotations
Aspect: molecular function
Evidence codes: IBA biological aspect of ancestor; IPI physical interaction

Binding to a transmembrane transporter, a protein or protein complex that enables the transfer of a substance, usually a specific substance or a group of related substances, from one side of a membrane to the other.

Genes annotated directly (2):
- aas (fused 2-acylglycerophospho-ethanolamine acyltransferase/acyl-acyl carrier protein synthetase): enables, IPI with lplT PMID:39173951
- yghJ (putative mayloidogenic protein): enables, IBA

Identifier: GO:0044325
Parent terms: is a protein binding
